GO term: methylenetetrahydrofolate dehydrogenase (NAD+) activity
Species: Dictyostelium discoideum
Database: Gene Ontology annotations
Description: Catalysis of the reaction: (6R)-5,10-methylene-5,6,7,8-tetrahydrofolate + NAD+ = (6R)-5,10-methenyltetrahydrofolate + NADH.
Identifier: GO:0004487
Parent terms: is a oxidoreductase activity, acting on the CH-NH group of donors, NAD or NADP as acceptor
Aspect: molecular function
Evidence codes: IBA biological aspect of ancestor; IEA electronic annotation; ISS sequence or structural similarity

Genes annotated directly (1):
- thfA (methylenetetrahydrofolate dehydrogenase (NAD+)): enables, IEA; ISS; IBA
